# PAPA syndrome

Organism: Homo sapiens
Source: Rat Genome Database disease ontology annotations
Evidence codes: EXP inferred from experiment; IAGP association of genotype and phenotype

A syndrome that is characterized by pyoderma gangrenosum, pyogenic arthritis, acne and suppurative hidradenitis and heterozygous mutation in the PSTPIP1 gene on chromosome 15q24.

Genes annotated directly (2):
- IL1B (interleukin 1 beta): EXP from CTD PMID:27106250
- PSTPIP1 (proline-serine-threonine phosphatase interacting protein 1): EXP from CTD PMID:27106250; IAGP from OMIM; IAGP from ClinVar PMID:11971877; 2 more

Identifier: DOID:0080519
Synonyms: familial recurrent arthritis; FRA; PAPAS; PYOGENIC ARTHRITIS-PYODERMA GANGRENOSUM-ACNE SYNDROME; pyogenic arthritis, pyoderma gangrenosum, and acne; pyogenic arthritis, pyoderma gangrenosum, and severe cystic acne
Parent terms: is a autosomal dominant disease; is a syndrome; is a acne; is a septic arthritis; is a pyoderma gangrenosum
